# inviable after spore germination, multiple cell divisions, spherical cell with cell lysis

Organism: Schizosaccharomyces pombe
Source: PomBase single-locus phenotype annotations

A phenotype in which a spore germinates to produce a cell that is spherical, and undergoes two or more rounds of cell division before all cells die, and some cells lyse.

Genes whose perturbation gives this phenotype (1):
- orb6 (serine/threonine protein kinase Orb6): orb6delta (deletion, microscopy) PMID:9636183

Identifier: FYPO:0005319
Synonyms: inviable following spore germination, multiple cell divisions, spherical cell with cell lysis; inviable germinated spore, multiple cell divisions, spherical cell with cell lysis; lethal after spore germination, multiple cell divisions, spherical cell with cell lysis
Parent terms: is a inviable after spore germination, multiple cell divisions, abnormal morphology
